# eukaryotic translation initiation factor 2 complex

Organism: Sus scrofa
Source: Gene Ontology annotations
Aspect: cellular component
Evidence codes: IBA biological aspect of ancestor; IEA electronic annotation; ISS sequence or structural similarity

Complex of three heterogeneous polypeptide chains, that form a ternary complex with initiator methionyl-tRNA and GTP. This ternary complex binds to free 40S subunit, which subsequently binds the 5' end of mRNA.

Genes annotated directly (6):
- EIF2A (eukaryotic translation initiation factor 2A): part of, IBA
- EIF2S1 (eukaryotic translation initiation factor 2 subunit alpha): part of, ISS; IEA; ISS PMID:31836389
- EIF2S2 (eukaryotic translation initiation factor 2 subunit beta): part of, IBA; IEA
- EIF2S3 (eukaryotic translation initiation factor 2 subunit gamma): part of, ISS; ISS PMID:31836389
- EIF2S3B: part of, IBA
- LOC100624149 (eukaryotic translation initiation factor 2 subunit 3): part of, IBA

Identifier: GO:0005850
Synonyms: eIF-2; eIF2
Parent terms: is a protein-containing complex; part of cytoplasm
